Organism: Escherichia coli K-12
Source: Gene Ontology annotations
Aspect: biological process
Evidence codes: NAS non-traceable author statement

Genes annotated directly (4):
- pspA (phage shock protein A): involved in, NAS PMID:12079332
- pspB (phage shock protein B): involved in, NAS PMID:27297125
- pspC (phage shock protein C): involved in, NAS PMID:27297125
- pspF (DNA-binding transcriptional dual regulator PspF): involved in, NAS PMID:12079332

Complexes and other annotated entities (2):
- pspAF transcription regulation complex: involved in, NAS PMID:12079332
- PspBC inner membrane stress response complex: involved in, NAS PMID:27297125

Further genes annotated to more specific terms (2):
recD recX

GO term: regulation of cellular response to stress
Any process that modulates the frequency, rate or extent of a cellular response to stress. Cellular response to stress is a change in state or activity of a cell (in terms of movement, secretion, enzyme production, gene expression, etc.) as a result of a stimulus indicating the organism is under stress. The stress is usually, but not necessarily, exogenous (e.g. temperature, humidity, ionizing radiation).
Identifier: GO:0080135
Parent terms: is a regulation of cellular process; is a regulation of response to stress
Regulates: regulates cellular response to stress
Child terms with annotated genes: regulation of DNA repair (2)
